Disease: Alzheimer's disease 1
Species: Caenorhabditis elegans
Database: Alliance of Genome Resources disease annotations
Description: An Alzheimer's disease that has material basis in mutation heterozygous mutation in the APP gene, which encodes the amyloid precursor protein, on chromosome 21q21.
Identifier: DOID:0080348
Synonyms: AD1; Alzheimer's disease 1, early onset; Alzheimer's Disease Type 1; Alzheimer disease 1; Alzheimer disease type 1; early-onset familial form of Alzheimer disease
Parent terms: is a autosomal dominant disease; is a Alzheimer's disease
Evidence codes: IEA electronic annotation

Associated genes (6):
- apl-1 (Amyloid-beta-like protein): implicated via orthology, IEA based on APP (Hsa), Appl (Dme)
- mlt-7 (Peroxidase mlt-7 light chain): implicated via orthology, IEA based on MPO (Hsa)
- skpo-1 (Peroxidase skpo-1): implicated via orthology, IEA based on MPO (Hsa)
- klc-2 (Kinesin light chain): implicated via orthology, IEA based on Klc (Dme)
- klc-1 (Kinesin light chain): implicated via orthology, IEA based on Klc (Dme)
- skpo-2 (peroxidase): implicated via orthology, IEA based on MPO (Hsa)
